Organism: Homo sapiens
Source: Harmonizome dataset GeneSigDB Published Gene Signatures
Set type: PubMedID
Association: gene-PubMedID associations by PubMedID of publication reporting gene signature
Measurement: association by data aggregation

Genes (19):
ACBD5 COXFA4 DTD1 FAM3C FSCN1 FUCA2 GMFB GOLM1 NCEH1 NIN NIPSNAP1 PCBP2 PDCD4 PPP3CA SWAP70 TGFBR2 TMEM116 TMEM9B VMA21

Gene list: 20160723-Table2
Study: PMID:20160723
Link: http://genesigdb.org/genesigdb/signaturedetail.jsp?signatureId=20160723-Table2
